# Cutis marmorata telangiectatica congenita

Organism: Homo sapiens
Source: Orphanet rare diseases and associated genes

Cutis marmorata telangiectatica congenita (CMTC) is a congenital localized or generalized vascular anomaly characterized by a persistent cutis marmorata pattern with a marbled bluish to deep purple appearance, spider nevus-like telangiectasia, phlebectasia and, occasionally, ulceration and atrophy of the affected skin.

Associated genes (2):
- GNA11 (G protein subunit alpha 11): disease-causing somatic mutation(s), PMID:35351629
- ARL6IP6 (ARF like GTPase 6 interacting protein 6): candidate gene tested, (not yet assessed) PMID:25957586

Identifier: ORPHA:1556
Parent terms: is a Rare capillary malformation; is a Skin vascular disease
